Organism: Homo sapiens
Source: Harmonizome dataset HMDB Metabolites of Enzymes
Set type: metabolite
Association: protein-metabolite associations by manual literature curation
Measurement: association by literature curation

Genes (34):
APOA1 APOA4 APOA5 APOB APOC3 APOE CD36 CEL CES1 CETP CPT1A CPT1B CPT2 DGAT1 DGAT2 LIPA LIPC LIPE LIPF LIPG LPL MGLL MOGAT1 MOGAT2 MOGAT3
MTTP P4HB PLB1 PNLIP PNLIPRP1 PNLIPRP2 PNPLA3 PNPLA4 SLC27A1

Gene list: TG(24:0/20:2n6/o-18:0)
Link: http://www.hmdb.ca/metabolites/HMDB47436
